# larval ostial cell

Organism: Drosophila melanogaster
Source: Alliance of Genome Resources curated wild-type expression

Ostial cell of the larval dorsal vessel. There are 12 of these cells per dorsal vessel, forming a total of 3 pairs of ostia, which are located in the posterior dorsal vessel (heart) (Lehmacher et al., 2012). It develops from an embryonic ostial cardioblast (Lehmacher et al., 2012). During metamorphosis, the 8 cells forming the two posterior pairs are hystolized and the 4 cells of the anterior-most pair persist to form the posteriormost adult ostia (Lehmacher et al., 2012).

Genes expressed here (1):
- tup (tailup): (third instar larval stage, in situ reporter) PMID:36546531

Identifier: FBbt:00058284
Synonyms: larval functional ostial cell
Parent terms: is a larval cardial cell; is a ostial cell; part of larval ostium
